mannan endo-1,6-alpha-mannosidase activity
Sus scrofa, Gene Ontology annotations

Catalysis of the random hydrolysis of (1->6)-alpha-D-mannosidic linkages in unbranched (1->6)-mannans.

Identifier: GO:0008496
Synonyms: endo-alpha-D-mannosidase activity
Parent terms: is a alpha-mannosidase activity
Aspect: molecular function
Evidence codes: IEA electronic annotation

Genes annotated directly (1):
- MAN2B2 (mannosidase alpha class 2B member 2): enables, IEA
